# Wolman disease

Organism: Mus musculus
Source: Alliance of Genome Resources disease annotations
Evidence codes: IEA electronic annotation; TAS traceable author statement

A lysosomal acid lipase deficiency characterized by infantile onset of rapidly progressive accumulation of cholesteryl esters and triglycerides throughout the body, resulting in hepatosplenomegaly, severe malnutrition, jaundice, vomiting, diarrhea, steatorrhea. Death usually occurs within the first year of life.

Associated genes (1):
- Lipa (lipase A, lysosomal acid type): implicated, TAS (Lipa<tm1Hodu>) PMID:9700186 | implicated via orthology, IEA based on LIPA (Hsa)

Identifier: DOID:14497
Synonyms: acid cholesteryl ester hydrolase deficiency, Wolman type; acid esterase deficiency; acid lipase deficiency; acute infantile lysosomal acid lipase deficiency; complete cholesterol ester hydrolase deficiency; complete lysosomal acid lipase deficiency
Parent terms: is a lysosomal acid lipase deficiency; is a Infant, Newborn, Diseases
